Gene list: Human papillomavirus 201 E2 (gene: E2)
Species: Homo sapiens
Database: Enrichr library Virus-Host PPI P-HIPSTer 2020
Set type: human proteins that interact, or are predicted to interact, with a virus or viral protein
Resource: http://phipster.org/

Genes (37):
ARHGEF4, ATM, BAG3, BRCA1, BRD4, BRDT, CD8A, CDK2, CSNK2A1, CTNNB1, DIAPH1, ELAVL1, ENAH, ESR1, EVL, EZR, FASLG, FN1, GRB2, GSK3B, HSP90AA1, LRRK2, PCNA, PFAS, SFN,
SRC, SRPK2, STAT1, STAT3, TRIB3, VARS1, YWHAB, YWHAE, YWHAG, YWHAH, YWHAQ, YWHAZ
